# increased diameter of femur

Organism: Mus musculus
Source: Mouse Genome Informatics, Mammalian Phenotype annotations of single-gene genotypes

increased width of the cross-sectional distance that extends from one lateral edge of the femur, through its center and to the opposite lateral edge

Genes whose perturbation gives this phenotype (11):
- Npr2 (natriuretic peptide receptor 2): Npr2<cn-2J>/Npr2<cn-2J>
- Lrp4 (low density lipoprotein receptor-related protein 4): Lrp4<tm1.1Pg>/Lrp4<tm1.1Pg> PMID:28477420
- Nbr1 (NBR1, autophagy cargo receptor): Nbr1<tm1Whca>/Nbr1<tm1Whca> PMID:20616007
- Ank (progressive ankylosis): Ank<tm1.1Ejr>/Ank<tm1.1Ejr> PMID:19257826
- Idua (iduronidase, alpha-L): Idua<tm1.1Kmke>/Idua<tm1.1Kmke> PMID:19751987
- Col2a1 (collagen, type II, alpha 1): Col2a1<mc13>/Col2a1<mc13> PMID:25541700
- Cnn1 (calponin 1): Cnn1<tm1Tkhi>/Cnn1<tm1Tkhi> PMID:9893025
- Phex (phosphate regulating endopeptidase homolog, X-linked): Phex<Hpr>/Y PMID:22161748; Phex<Hpr>/Phex<+> PMID:22161748
- Fgf9 (fibroblast growth factor 9): Fgf9<Eks>/Fgf9<Eks> PMID:12140681
- Fgfr3 (fibroblast growth factor receptor 3): Fgfr3<tm1Led>/Fgfr3<tm1Led> PMID:8601314; Fgfr3<tm1.1(FGFR3*)Ytc>/Fgfr3<tm1.1(FGFR3*)Ytc> PMID:28230213; Fgfr3<tm1.1(FGFR3*)Ytc>/Fgfr3<+> PMID:28230213
- Tent5a (terminal nucleotidyltransferase 5A): Tent5a<m1Mhda>/Tent5a<m1Mhda> PMID:26803617

Identifier: MP:0008158
Synonyms: increased outer diameter of femur; increased periosteal diameter of femur; thick femur
Parent terms: is a abnormal femur morphology; is a increased diameter of long bones
